mast cell mediated immunity
Homo sapiens, Harmonizome dataset GO Biological Process Annotations 2023

Any process involved in the carrying out of an immune response by a mast cell. (Gene Ontology, GO_0002448)

Link: http://amigo.geneontology.org/amigo/term/GO_0002448
Set type: biological process
Association: gene-biological process associations from curated gene annotations
Measurement: association by literature curation

Genes (12):
CHGA, FCER1A, GPR15LG, GRP, KIT, MILR1, MRGPRX2, NR4A3, PIK3CD, PIK3CG, S100A13, SERPINB9
